# THRB (thyroid hormone receptor beta)

Organism: Homo sapiens
Source: ChEA3 tissue library, circulatory
Content: genes co-expressed with the factor in samples of this tissue

Co-expressed genes (300):
RIC8B, SENP7, SCYL3, PPIL6, MARCHF6, CICP27, SLC25A45, SLC3A1, SYT12, ZNF688, AC013474.4, LLNLF-187D8.1, RIPPLY3, FFAR2, RP11-15G8.1, CRB1, LRRC4C, RP11-154D6.2, GGT6, ADD2, LYPD4, ADAM29, UBTFL11, PCDHB1, RP1-296G17.3,
SLC17A8, CIROZ, MIX23, PAN3, PATJ, AC091493.1, RP11-492D6.3, SPATA17, MYO3B, LCMT2, LDLRAD1, CPEB1, GRM3, AMER3, G6PC2, HOMER2, AC004386.4, RP5-928E24.4, RP11-629F19.1, NMD3, CTC-479C5.12, OR9Q1, OR51E2, RP11-484L7.1, NEK8,
PER2, ARHGAP44, HTATSF1P1, DPP6, KAT7, Z97634.3, OPRK1, SIX3, SLITRK2, CCNB3P1, TCF24, LILRA5, RP11-113I24.1, KCNG4, ANKS1B, TBR1, ARHGEF26, LIN52, AC013470.8, IFNL3P1, IQCN, CEACAM8, KB-1980E6.2, ARX, RP13-93L13.2,
CACNA1E, PDZD7, CRIPT, SLC25A48, KLHDC7A, GJD2, MTHFD2P1, ZNF280B, CNEP1R1, APOOL, RP11-401N16.2, RP11-480I12.9, TTC22, ASIC2, EYA1, PNPLA1, AC073055.2, HMGN2P17, TPM4P1, EEF1A1P31, METTL2A, PCNX2, PHACTR3, IBA57, PLD5,
AC002429.5, CFAP251, TBX6, PAQR7, CNOT7, GCM1, CNR2, PLAG1, DLX6, RP11-613H2.2, IGKV2D-38, IGLJ4, IGLV3-29, RP11-1072N2.4, RP11-1315F8.2, RP11-132E11.3, RP11-168P6.2, RP11-322N21.2, RP11-336A10.7, RP11-353J17.3, RP11-380I20.2, RP11-657G5.2, RP11-813B8.2, SLC25A18P1, SQSTM1P1,
ELOCP14, ELOCP7, PSPN, SLC35F1, ZNF462, ABC7-42418200C9.1, MS4A10, SOCS2, EFCAB11, ZNF284, ZNF99, CTD-2369P2.10, EIF3EP2, UNGP1, BTN3A2, PCDHA5, CHST5, FAM110D, FZD5, ELAVL3, MIXL1, SLC7A9, AARS1P1, ABC12-47043100G14.2, ABHD17AP7,
AC003958.6, AC004062.2, AC004866.1, AC005040.3, AC005042.1, AC005176.1, AC005176.3, AC005178.1, AC005626.3, AC005741.2, AC005777.3, AC005794.1, AC006070.12, AC006133.7, AC006328.1, AC006328.9, AC006335.10, AC006390.4, AC006499.9, AC007115.3, AC007322.1, AC007322.3, AC007322.5, AC007742.3, AC007967.2,
AC007967.4, AC008622.1, AC008641.1, AC008984.7, AC009161.1, LINC03052, AC009237.6, AC009477.7, AC009480.4, AC009491.1, AC009892.2, AC009947.5, AC009969.1, AC010086.5, AC010141.1, AC010141.6, AC010141.8, AC010154.2, AC010518.2, AC010518.3, AC011233.2, AC011380.1, AC012005.2, AC012075.1, AC012363.1,
AC013410.2, AC013442.1, AC015818.6, AC016734.1, AC018696.4, AC018880.1, AC018902.1, AC019185.3, AC022210.1, AC023274.4, AC023274.6, AC024082.3, AC026449.1, AC027124.2, AC027124.3, AC053503.2, AC055866.1, AC062016.3, AC063956.1, AC063956.2, AC068287.1, AC069499.1, AC073130.2, AC073464.6, AC078974.2,
AC087499.8, AC087651.1, AC090955.5, AC091069.1, AC091304.1, AC092170.1, AC092601.1, AC092628.3, AC097463.2, AC097499.2, AC098784.1, AC103563.3, AC103563.6, AC104581.1, AC105009.1, AC106901.1, AC112719.1, AC114755.2, AC126407.1, AC127391.3, AC133104.2, AC136616.3, AC137675.1, AC138623.1, AC171558.2,
ADAM20P3, AF196972.10, AF228730.5, AF238380.8, AGPAT5P1, AL031601.4, AL049872.1, AL135842.1, AL138751.1, AL158839.1, AL162426.1, AL356135.1, AL591704.7, AL645922.1, AP000244.11, AP000350.8, AP000567.27, AP000648.3, AP000705.6, AP000859.4, AP001506.1, AP001888.1, AP006294.2, AP1B1P2, APOOP3,
ARAFP1, ARAFP2, ARAFP3, ARL2BPP7, ARL2BPP8, ARL5AP1, ATP5MC1P8, ATP6V0E1P4, B3GNT2P1, BCRP9, BNIP3P31, BOD1P2, BOLA3P1, BPY2DP, BRD9P1, BRK1P2, BRWD1P1, BRWD1P2, BTBD7P2, BTG4P1, BUB1P1, C1QL1P1, CDRT15P5, C2orf69P4, CALML5
